Organism: Homo sapiens
Source: Harmonizome dataset Allen Brain Atlas Adult Human Brain Tissue Gene Expression Profiles
Set type: tissue
Association: gene-tissue associations by differential expression of gene across tissues
Measurement: gene expression by microarray

High expression (683):
ZAR1L, TCP11L1, LHX6, TAC3, PLIN1, EBF4, INSYN2A, HMGB3P22, ARX, RAB3B, RESP18, LOC200726, STK32B, LHX8, HMGB3, NGFR, POC5, CENPL, BAG2, CIROZ, FGF10, DLX6-AS1, CACNA2D2, GAD1, ASPG,
MCAT, ZNF804A, HMGB3P1, ASB12, HTR2C, STAC, NPAS1, LOC100130256, TPGS2, TAL2, HTR1E, NHS, TMED6, DEFB129, OR13C5, TDRP, CNR1, PYCR1, CHEK2, PRIMA1, GAD2, VMA21, TTN, FCAMR, PADI4,
GALNTL6, PTTG1, FRZB, SOX6, LIPC, CRABP2, PTTG3P, IL15, TARP, CCDC169, PTTG2, ALG9, LNP1, ZAR1, ASIC2, CTXN3, PROC, SLC7A7, INPP4B, LRRC36, NXPH2, IMMP2L, UGT1A9, DLX5, LEKR1,
C17orf67, MYBPC2, PLCH1, FLVCR1-DT, SLC25A1, HMGB3P6, PRICKLE4, DAPL1, CES5A, TSR1, ELAVL2, LCP2, CD36, HPGD, MAN1A2, TSPAN12, LOC441052, CD86, C12orf75, TMEM126B, GGH, MEST, ALDH5A1, TRAP1, CTPS1,
CHAT, IGF1, SNTG2, RALYL, NAT8B, PRSS36, MSH2, MAPDA, MEI1, DDIT3, DLX2, SLC17A8, TMTC1, OMD, PPIL1, CHP2, MUC3B, WNT5A, DGKK, SFXN1, RANGRF, GRN, LSM7, AK9, CHRM2,
RLIM, ALK, NAP1L3, ARL6IP1, CDT1, CAMLG, NCBP2, MYH15, OR7G1, HSP90B1, CHI3L2, NIPSNAP1, CDH8, CDCA7, PCDHGA4, SHISA3, VSIG1, LOC389607, APLNR, FAM107A, LOC729722, TRAPPC3L, ACLY, ATXN3, HORMAD2,
IL10RA, FLJ13224, CERT1, MAGEC1, EGFL6, BEND4, RNMT, GALR1, CALCR, PLA2G1B, SAMHD1, EPHA5-AS1, IL6, RRAS2, AMIGO2, IL37, MCUB, A2ML1, RABEP1, FANCL, RCBTB1, SKA3, SAMD3, DOLK, RRN3P2,
PSG7, DDR2, LYPD6B, BCAT1, ULK4P3, SUOX, NALCN, MN1, KRTAP4-11, SMARCD3, DHX57, OR2T12, HSD17B7, PDE1C, SLC36A4, ABCF3, QRFPR, SLC32A1, CENPK, LINC00552, WDR48, GPRASP3, TMEFF2, GAFA1, AP5M1,
RCN2, RETNLB, FBXL21P, KRTAP19-2, CFTR, SPATA31J1, HCFC1R1, SLC1A1, TRIM49, ECEL1, DNAJC8, ADRA1A, LINC00442, RAB3C, SLC52A1, KRT4, PRPS1L1, CPO, FGF13, ARRDC4, HDDC2, ANKRD22, TMEM208, FLJ38576, TBC1D8,
SLC6A1, ADH4, NOL7, ASS1, MAFF, CLDN1, AMACR, ANTXR1, IL21R, PPID, VDR, IL18R1, HSPA5, SVIL, ASIC4, OR5K3, ZAN, SRPK2, PANX3, SLC10A4, PLA2G4D, ATP8B4, S100Z, LRRC55, AVP,
OR2A14, HMGB3P27, PIP5K1B, MORC1, TMEM33, FGF7P6, OXTR, WWTR1, TIMM10B, RBM18, PCDHGA1, SCRN1, OR2M7, POU3F1, GEM, PLA2G4E, DLX6, KRT78, SLC30A6, RBM12B-AS1, SULF2, CASS4, HSPB8, HDGFL1, SSBP2,
CCDC163, PSMB4, MARCHF1, GUCY1B1, CAPN12, GPN1, SH3BGRL, FADS2, HES4, BTG3, LMBR1, WASH3P, ANKRD30BP2, PATL2, TSPAN3, SPX, SERPINA3, UQCC3, PNPLA5, IKZF1, SOHLH2, LYPD6, RAB13, CITED1, CLEC17A,
LANCL3, ARHGAP18, LRFN5, HLA-DPA1, SDF2L1, TMEM200A, NUDT21, DDX11L5, KLF14, CORO1C, RRAGB, GEMIN5, SLC7A14, CD200R1, ADAMTS9, CLCN3, CPED1, TMEM97, MAD2L1, HNMT, AMOTL1, LINC00574, MYO3A, SCO2, BMP2K,
COCH, CDC25A, SLC41A2, ENOX2, LAX1, AVL9, ENY2, LYPD1, FGF7, MAK16, VSTM2A, SLC17A5, CHRFAM7A, FAM167A, HLA-DQA1, MCFD2, FAAP24, TUBB1, MID2, MYO5B, CFI, AKAP6, PRDM12, SAMD11, LARP7,
ACY3, SLC25A36, PLA2G3, FCGR2B, TSLIG2, AQP7P1, TRIM69, DMKN, TRDN, LILRB1, CDC37L1, RPAP3, ATPSCKMT, LCE1E, WLS, HDAC5, C6orf52, MXRA5, CBX1, IL17A, CFAP97, TTPAL, OSBPL8, CHEK2P2, GNG4,
SWT1, HLA-DMB, CD79A, FSCB, NIPSNAP2, MS4A7, SHBG, NEXMIF, CASP14, MAEA, DPP7, FOXR1, CLNS1A, ALB, RDH12, LOC642852, MPPED2, SLC2A13, MND1, TXLNB, RGS17, PRMT2IP, DUSP13B, STT3B, LUZP2,
RNF149, OGFOD1, NRP2, DNAAF19, KIF2A, DNTTIP2, TIMM13, SERPINB10, OXT, ACOT13, KLK4, CAMKMT, PTBP1, CADM2, HMGCR, SATL1, SLC10A1, THOC6, ADAM28, FREM3, ACTC1, ANKRD34B, CALY, NAP1L5, TCEA3,
TERF2IP, GTF2B, TINCR, OR4A15, OR2T34, B3GALNT1, ZDHHC15, SPART-AS1, OR7E156P, HSPA13, KCNIP1, BNIP1, RGS1, PBDC1, SLC3A1, POTEI, SERAC1, SIX3, VSTM2B, FDPS, DEFB121, DYM, RAB1A, WWP1, FOXJ1,
NRSN1, ISOC1, OSBP, RIPOR2, MTMR9, GRPEL2, ARHGAP15, DYNLRB1, PTDSS1, CCT5, CLGN, AKIP1, PRORP, PSG11, INPP5D, FAM133A, TOMM20L, TCHH, ZNHIT6, CASK, CCDC174, KBTBD6, CAPS, POMP, ASIP,
LOC100131294, DPYD, PIK3CG, CCDC15, MEAF6, C1S, PAK1IP1, C1QBP, TTLL10, ACCSL, SCP2, GADD45B, SPACA3, CGB5, ORC3, OR5B21, TEK, FARSB, OR10A2, PADI6, PDZD11, SLC25A16, MTMR11, C5AR1, NORAD,
C22orf31, PLAAT4, PRDX2, SLC25A15, CDKN1A, ATXN10, AADACL3, FBLIM1, RNFT2, MS4A6A, HS6ST2, EFNB3, GABRG2, NUDT6, ADARB2, LGI2, HCCAT5, WNT5B, PHYHD1, HEATR5B, PRPF4, STAT5B, NKIRAS1, DEPDC1B, C6orf62,
NUB1, STXBP6, SRP72, PLK4, SRGAP1, SH3KBP1, GHRH, DNAJC10, EIF5, EEIG2, XRCC5, MRPL47, MINDY3, TSPAN33, ATAD1, EAF2, GBP7, ACSL4, SCAPER, C4A, S100A5, B3GNT8, RPL38, UBLCP1, ZNF608,
NDN, DMAC2L, FGF14-AS2, CD274, CCL15, GPX2, DDI2, APLP2, OTULINL, LACTB, PLD6, OR6T1, OR52B6, MAGEL2, CATSPER3, HMBOX1, CNTNAP3P2, AIRE, PCP4L1, VAX1, REEP1, TMPRSS11E, RARRES1, OVCH1, PARD3B,
C10orf67, EEA1, HCG22, PXDNL, LAT2, CSAG4, TMF1, SMTNL1, DNAJC13, PALM2AKAP2, TMEM60, CAPS2, PCYOX1, C2, LOC730101, LOC100131532, SNX10, LHFPL2, EOGT, NCR2, VDAC1P1, NAALADL2, SEC61A2, MAST2, LHFPL3,
LIN7B, ZBTB37, EIF4G2, GCA, C8orf82, BPHL, ABRAXAS1, MRPL3, OSTCP2, RASSF10, DIPK1A, HMGN5, TPT1P9, CD247, GABRR3, SEC62, ADCYAP1R1, GYG1, MTMR6, CAAP1, KLHL6, CDC16, TXNDC15, POLR2C, PIP,
CLTCL1, ENAH, IGDCC4, DNAJC18, OR6Q1, CHIC1, GLTPD2, MMP15, NPPB, DOCK11, HAND2, EIF2AK3, LOC642441, PLXNC1, NCAM2, GSTA3, CEACAM1, SHISAL2A, LOC100129455, LIN28B, LOC646517, NLRP1, FER1L5, IRF5, CCNC,
TPST1, PPP1R2B, FBXO8, SRY, NUDT17, RPLP1, BIRC3, TSC22D2, PMCH, PDIA4, TLE6, ACKR4, TMEM100, ACTR3, BARX2, SRA1, ST3GAL5, HHIP-AS1, NSUN7, CHEK1, PHEX, KANSL1-AS1, CREB3, APOBEC3G, SOAT2,
PTPN7, FOXN2, ANO5, XPOT, UFM1, TP53BP1, DNAJC5, BBS4

Low expression (883):
RASIP1 C11orf86 AGO2 SEPHS1P4 VIPAS39 EFCC1 FOSL1 ZBTB6 ZNF862 LRRC57 A4GALT CIBAR1P2 ELF2 MSRA PDCD6IPP2 IMPG1 HELZ TPTE2P3 COLEC11 ZNF212 ARVP6125 KLHL26 HBM GTF3C2 DCPS
TTLL13 ATP9B KRTAP21-1 RCOR1 LCN8 MGAT1 TTC16 CBFA2T2 DPP9 NLRX1 PGM2 SEPTIN14 IL17RC S1PR4 SLC7A5P2 LURAP1 HNRNPH1 OR4K1 FIBCD1 PRH2 ENDOG DGKG EMC8 GALE CACTIN
SPRY4 PTPN1 TAS2R13 SNX20 TKFC TFAP2E DECR2 EPHB1 KCTD11 SNRPC RNF113B STK16 HSD3B7 EFCAB3 SIAH2 LRRC74BNL UBE2C HMGB3P30 MTCP1 OR4P4 PKD1P1 ZBTB9 DNAL4 FKBP10 MACC1
ZNF559 RAD51 ZNF552 JRK MNS1 MGC72080 IZUMO4 TBC1D3P5 MYH9 CHTF8 SMUG1 FAM30A EMC6 JMJD6 SNX33 MRM1 ZNF788P CTNS CTDSPL2 ST3GAL1 LOC388849 DCAF8L1 MLPH PIGG GLI4
SLC30A2 MSANTD2 GPR63 MIS18A EN1 CBARP OSR1 SGCA ZNF76 CD28 FARS2 ZFHX2 NUP155 EHMT1 HNRNPUL1 ANKHD1 RCE1 GOLGA8CP CYP4F2 ACER2 SP2 GBGT1 PCDHGA11 RNF43 LOC401480
SIRT7 BBS10 SFTA1P PWWP2A FFAR1 PLAGL2 LOC731157 TRAF3IP2-AS1 PAPPA2 ZNF706 PLEKHH2 ERCC6L2-AS1 QTRT1 GTF2IRD1 HAUS8 CNOT12 ZNF420 SRPK3 ZDHHC14 ADAMTS10 FGFRL1 LOC100287590 LAG3 SMARCB1 ZNF135
TYSND1 TSPO2 ZHX3 CAPN5 FBXW11 XAB2 NKIRAS2 FUZ DNAJC17 CYB561A3 CDHR5 HDHD5 WDR53 DSCR4 SLC39A5 INO80D NOB1 RBBP6 NRN1 PRR7 PAX5 NKX6-3 FLJ38668 MEN1 LPAR2
FEZ2 INPP5B FOXD4L3 PFKL PRAP1 CCL4 ZSWIM9 ASCL5 SH3BP5L GFRA4 LOC346329 TMEM207 UPP2 P2RY11 WDR90 PTPN4 ZNF557 LRWD1 RPAP1 METTL27 GPR161 MESP2 HCAR2 PGLS EMILIN3
TSPAN14 ZNF541 CBY3 TXNRD2 KNCN PLEC TPRX1 FZD8 ITGAV MTBP ALAS2 PAK4 LOC100128361 SLC22A14 ZNF500 PCDHB18P YRDC GJB5 CCDC47 RBM14 LOC100132304 ARFGAP2 ZDHHC11 AXIN1 SERTAD2
IKBKG LOC283683 ZNF575 GGCX SBNO2 GABPA CCM2L VSTM1 COL4A1 CUTALP LOC100289143 CWC25 ZNF785 EDDM3A MYO1C USP37 KLF1 PCDHGA5 TMEM250 SKIDA1 PNPLA7 ZBTB40 DUSP5P1 TTLL5 PGCKA1
SPMIP3 POU5F1 LOC100287015 ZNF287 ISY1 LOC730153 F2R TAS2R14 COASY TPCN2 RDH5 CLCNKA DES SLAMF8 FAM124B RPS6KA3 TBKBP1 LOC100129917 MRPL43 ISX SFPQ FRMD8 JMJD1C-AS1 TOR2A ZNF362
FEV SPDYE1 CSAD DUSP14 LOC652276 CABIN1 AMH LOC100133091 ITIH4 GAS1 TMEM50A VWA5B2 PCBP1-AS1 GLE1 NBPF4 SMPX ABCC11 PKD1 KLC2 TNRC18 FAM110D ERF SF3A1 ZG16B ZBTB48
LOC729141 LOC494141 SLC43A1 ENTREP3 VWA2 IL36B MBNL2 HNRNPA2B1 KRTAP21-2 SMTN TENT4A SLC25A52 SEMA4B DHH WFDC10A C11orf68 KRI1 ZNF460 TMEM35B RPL3 AOX1 FBXL6 VPS37B KMT2D PSME4
PILRA GLYATL2 PCDHGB4 RAP1GAP2 GNPNAT1 SMCO2 FOXO3 VPS37C NR2F1-AS1 PRSS50 PRKAB1 SLC38A12 NKX2-6 RTL3 TERF1 GML MRI1 MED12 OR10Q1 FBLN7 DPPA5 PMS2P9 AMHR2 MLLT10 ZNF519
TSLIG3B CDK13 ASB7 BRD4 PKDCC TMEM109 OR13J1 TAX1BP3 OPN1LW HSF2BP PIGO ATPAF2 TTC23 METTL16 FUT6 LINS1 DNMT1 C1QL3 G6PD FAM167B STAT2 LOC440461 MMP23A PCIF1 ST6GALNAC4
FTH1P14 NAA60 HFE PMF1 SLC35A3 TFE3 TRAF6 YIPF2 PRRG2 GP9 RNF182 NLRC5 SLC35E3 FAM76B CEMIP2 TSHZ1 NAALADL1 INSM1 C1QTNF4 ABCA9 RAD54L2 NCOR2 LOC649305 KRTAP10-1 CPSF1
MDC1 BANP PCDHGB3 KRTAP10-6 DNASE1L1 RAB3D C7orf57 RGN ALPL PRDM8 VWA5B1 PLEKHG6 PLCXD1 XPO7 BIRC5 SNHG10 U2AF1 LGALS13 MYO15B FGF23 FOXP1 ADORA1 ALDH16A1 INTS5 FOXE3
HS3ST3B1 NALF2 NRF1 PRPF3 XRCC6P5 RPS4Y2 CSKMT KRT8 TBC1D16 SPPL2A MARVELD3 INE1 KCNK12 MFGE8 TAF1C PURB RIPPLY3 ARSJ AMDHD2 MED18 NFKB1 ACTG1P4 ZNF202 TDG SPACA1
MAP4K1 CT47B1 MICU2 FIMP1 DBH ZNF436 PHF7 PFAS CBX2 GPR39 ZNF835 ZNF320 SPATA2L SLC2A14 ZNF446 HLF MYH3 EOLA2-DT SRPX2 FAM50B STK11 THTPA USP28 IP6K1 DAPK3
TAS2R31 TRIM65 CLDN20 BEST3 AQP3 LINC00957 KDM8 C19orf73 GTF2H4 C10orf95 TMEM132C PPP3R2 BRD9 DYRK2 CHMP6 RMDN2 LOC100129321 WDR33 APOA5 PROSER1 PGAP2 SHANK2 PLXNA2 UBIAD1 ACTN4
LMBR1L CLP1 MAGOHB FLJ21408 LOC100130856 USF1 LOC100289290 RGCC ZW10 ASTN2 HECTD3 BANF1 ZNF407 AKT2 TNNI2 CHRNE UPK3A LINC00260 BAX ZSCAN10 PEX6 IPO13 SV2B AMT SLC25A53
LINC01089 COMP ZDHHC19 TP53AIP1 ZNF680 PRR20A ANKRD2 TMEM161A POM121L1P CTAGE4 CRYBB2P1 NYAP1 PLD2 RSRC2 RBM19 TMEM253 RBP2 ARFRP1 POLL CTBP2P5 TNFRSF14 COL5A1 SAP30 FLNA CTAGE6
APC2 SCN4B LINC00597 SPPL2B TMEM260 EEF2 PPP1R21 FAM241A HNRNPA0 TMEM80 PPP4R2 HES6 UBN1 CGRRF1 RHOJ FARP2 ERICH6 PTCH2 HSFX1 DGCR5 INTS15 PRR14 NDP TAF15 VMAC
CAMTA2 TG NRM CEP85 CDHR2 CDK9 DELE1 ARHGAP10 PCDHGA12 MAP3K11 LOC393078 IER5 CFL1P1 RPTOR CITED2 GDPD3 GPR27 UMPS NPEPL1 ARAF GUSB ENSAP3 GALNT18 BICD2 PSPN
HNF4A TINAGL1 TGFBRAP1 GRIN2A IMMP1L CCN3 CYP1A1 CERS4 ZRANB1 NAIF1 RPL23AP32 FUT5 POFUT1 SNX11 GABRD MED13L TNR HINFP LOC391322 OTUD1 H4C2 PCED1A CDK10 RNPEPL1 YIF1A
SEC22A FOXB2 CD163L1 PEPD WNT3A BCL7A ZNF35 ZNF524 METTL13 DNMT3A MAN2A2 GPC2 ASMTL-AS1 USP2 TOE1 TAB1 NFIC LCE3A VPS52 SPDYE2B NFKBIL1 CCL27 DDX17 DEGS2 IGFBP4
OLFML2A CA4 DNASE1 FAM25C MBL1P SPINK2 FCN3 PCDHB7 KCNT1 HDAC7 DBP EDC4 CHRNB3 SNW1 ZNF770 RAX2 SEC24C LOC644083 ZBTB8OSP1 SLC22A7 TMEM242 HEMK1 MAVS GSE1 METTL25
PHYKPL SPRY2 PLPP7 EIF2B1 TSPAN17 PARP16 ATP5PF SYT7 CCER2 CHD8 DDX51 SUN1 MGRN1 GGT7 COL4A2 CEP76 TRIM28 TYW1 ZSWIM3 FUS AARD AIMP1 GTF3C1 POGZ LMO2
DUSP23 OSGIN1 KDM7A SHPK LOC199882 HBA1 HDDC3 AP1M2 OOEP EP400 TMEM238 SCYL3 DYNLT2 PPL SPNS2 TAF11 ALS2CL EBLN2 GPR137 KRTAP6-3 FAM135B RFC2 SYNE2 FLJ36848 KDM5C
ZNF768 LOC440792 CPSF2 ZNF703 C2orf68 ETV5 MYCN TK1 CLOCK TTTY14 LCE2C CCNP MYO19 ZNF48 LYPD2 RGS6 TMEM105 MGAT4B CRYBB2 CLN3 FAM234A ALYREF CLCN4 FOXJ2 MSLN
LCN15 LPL TRIT1 IPPK KLK2 SOWAHB OGT PANK2 SMG1P1 FAM27E5 P4HA3 CTAGE15 RAB38 FOXK1 TTLL1 KDM7A-DT CNTFR CHRNA2 HBB UNC50 USP27X-DT COQ8B BLMH MSL2 GPHB5
SECISBP2 KIAA1614 LINC00622 SH3GLB2 CNPY4 LRRK1 SNHG28 ITGB1BP2 KDM5D MTOR RPS6KB2 EPHB3 PTGER1 ABHD2 URB2 FBXO17 VLDLR-AS1 FASTKD2 NFAT5 EPN1 PHOSPHO1 FCHO2 PDAP1 CEP72 IPO5P1
SFRP5 SORCS2 RAB1B TCL1A MRPL45 RTN4RL2 PRR11 ARAP3 YJU2 LTK TBCD TNNT3 MGA CPN2 CCBE1 EDN3 ANKRD49 MOGS PPP1R37 SMG1 HDAC4 ZBTB11-AS1 TPCN1 CNGB1 NFIB
CLMB RPL22 CACNA1F ARHGEF2 PHF19 DET1 RHBDL1 IFIT1 COQ7 HNRNPU POLR2F NFIX TCF23 PUF60 FGF17 TMEM45B PKD2 CYP4F35P UBALD1 ZNF354C LY6G5B ITGA4 CCDC97 GHRL TBX15
LRRFIP1 LINC00671 ISOC2 ADAMTS2 RBP5 TRAF4 LINC00619 MYPOP SELENON TAF4 SLC22A31 TPM1 GPR139 PSMF1 GAREM1 ST7L ZBTB8A TET3 VIPR2 CAMKK1 ABHD16A DPY19L1 STX8 FLJ20712 SIAH1
CBR3 NPBWR1 FBXO46 NUTM2D FOXD4 SLC15A4 ZBED4 ZNF747

Set: nucleus of the diagonal band, left, vertical division
